Cytomegalovirus Viremia
Homo sapiens, Harmonizome dataset DisGeNET Gene-Disease Associations

Link: https://www.disgenet.org/browser/0/1/0/C0877635
Set type: disease
Association: gene-disease associations curated from genetic association studies
Measurement: genetic association by data aggregation from genome-wide association and other genetic association studies

Genes (17):
IFNG, KIR2DL3, ISG20, GEM, ACTG1, CASP1, MICA, CD34, IFNL3, KIR3DL1, CXCL10, PSMB8, IL2RA, GZMB, KIR2DS2, KLRC2, B3GAT1
